Organism: Drosophila melanogaster
Source: FlyEnrichr library GO Biological Process GeneRIF Predicted zscore
Set type: genes predicted for the term from their co-expression with genes already linked to it

Genes (19):
Hpf1, csul, Incenp, Sse, Pbp49, asun, asl, JMJD6, sub, Kap-alpha3, ebi, Ptp61F, Cdc6, gro, mod(mdg4), Gen, polo, FLASH, SuUR

Gene list: chromatin silencing by small RNA (GO:0031048)
